Compounds and their targets, DrugCentral
Organism: Influenza A virus (A/RI/5+/1957(H2N2))

laninamivir octanoate hydrate: Neuraminidase (Q194T1; pIC50 5.51; enzyme)
oseltamivir: Neuraminidase (Q194T1; pIC50 6.1; enzyme)
zanamivir: Neuraminidase (Q194T1; pIC50 5.85; enzyme)
